Gene list: nucleocytoplasmic transport
Species: Homo sapiens
Database: Harmonizome dataset GO Biological Process Annotations 2015
Description: The directed movement of molecules between the nucleus and the cytoplasm. (Gene Ontology, GO_0006913)
Link: http://amigo.geneontology.org/amigo/term/GO:0006913
Set type: biological process

Genes (200):
AAAS, AGFG1, AGT, AHCYL1, AKAP13, ALKBH5, ALYREF, ANKRD54, ANP32A, ATXN1, AXIN1, BUD13, CALR, CAMK1, CAMK4, CBLB, CCHCR1, CDC40, CDK5, CFL1, CHP1, CHTOP, CITED1, CPSF1, CPSF2,
CPSF3, CSE1L, DAG1, DDX19B, DDX25, DDX39A, DDX39B, DHX38, DRD1, DUSP16, EGF, EGR2, EIF4E, EIF5A, EIF6, ENY2, F2R, FBXO22, FGF9, FYB1, FYTTD1, GLE1, GSK3B, HES1, HHEX,
HIKESHI, HNRNPA1, HSPA9, HTATIP2, HTT, ING1, IPO11, IPO13, IPO5, IPO7, IPO9, JAK2, JAK3, JUN, KPNA1, KPNA2, KPNA3, KPNA4, KPNA5, KPNA6, KPNA7, KPNB1, LMNA, LSG1, LZTS2,
MAGOH, MALT1, MAPK1, MCM3AP, MLX, MLXIP, MYBBP1A, NCBP1, NCBP2, NCKIPSD, NEMF, NEUROD1, NMD3, NOL6, NOP58, NPM1, NSRP1, NUP107, NUP133, NUP153, NUP155, NUP160, NUP205, NUP214, NUP42,
NUP54, NUP58, NUP62, NUP93, NUP98, NUTF2, NXF1, NXF3, NXF5, NXT1, PABPN1, PDIA3, PHAX, PHIP, PIK3R1, PKD1, PML, POLDIP3, POLR2D, PPP1R10, PPP3CA, PRICKLE1, PTTG1IP, RAE1, RAN,
RANBP17, RANBP2, RBM15B, RBM8A, RERE, RGS14, RITA1, RNPS1, RPAIN, RPL23, RPS15, RPSA, RSRC1, SARNP, SDAD1, SET, SIX2, SLBP, SMG1, SMG5, SMG6, SMG7, SMURF1, SNUPN, SPRN,
SPTBN1, SRRM1, SRSF1, SRSF10, SRSF11, SRSF2, SRSF3, SRSF4, SRSF5, SRSF6, SRSF7, SRSF9, STAT3, STRADA, STRADB, STYX, SYK, TCF7L2, TGFB1, TGFB2, TGFB3, TGS1, THOC1, THOC2, THOC3,
THOC5, THOC6, THOC7, TMCO6, TNPO3, TOB1, TPR, TRPS1, TSC1, TSC2, TXNIP, U2AF2, UPF1, UPF2, UPF3A, UPF3B, XPO1, XPO5, XPO6, XPO7, XPOT, ZC3H11A, ZC3H3, ZFYVE9, ZNF384
